Relations of Homo sapiens TBC1D10B in curated interaction databases, through Pathway Commons

TBC1D10B interacts with ACE2 (BioGRID) [PMID 36057605]; APEX1 (BioGRID) [PMID 28986522]; ARF6 (BioGRID) [PMID 34079125]; BRD3 (BioGRID) [PMID 31753913]; C11orf52 (BioGRID) [PMID 34079125]; CAV1 (BioGRID) [PMID 34079125]; CCDC70 (IntAct/BioGRID) [PMID 32296183]; CDH1 (BioGRID) [PMID 25468996]; CISH (BioGRID) [PMID 26186194]; CIT (BioGRID) [PMID 31586073]; CTDSPL (IntAct/BioGRID) [PMID 27880917]; CXADR (BioGRID) [PMID 34079125]; DDX3X (BioGRID) [PMID 34445801]; DENND6A (BioGRID) [PMID 34079125]; DIRAS3 (BioGRID) [PMID 34079125]; DPP4 (BioGRID) [PMID 34709727]; EPHA7 (IntAct/BioGRID) [PMID 35384245]; EPHB2 (IntAct/BioGRID) [PMID 35384245]; FGFR1 (IntAct/BioGRID) [PMID 35384245]; GABARAPL1 (BioGRID) [PMID 22354992]; GJD3 (BioGRID) [PMID 34079125]; H2AC4 (BioGRID) [PMID 27248496]; H2AC8 (BioGRID) [PMID 27248496]; H4C1 (BioGRID) [PMID 27248496]; H4C11 (BioGRID) [PMID 27248496].
TBC1D10B interacts with H4C12 (BioGRID) [PMID 27248496]; H4C13 (BioGRID) [PMID 27248496]; H4C14 (BioGRID) [PMID 27248496]; H4C15 (BioGRID) [PMID 27248496]; H4C16 (BioGRID) [PMID 27248496]; H4C2 (BioGRID) [PMID 27248496]; H4C3 (BioGRID) [PMID 27248496]; H4C4 (BioGRID) [PMID 27248496]; H4C5 (BioGRID) [PMID 27248496]; H4C6 (BioGRID) [PMID 27248496]; H4C8 (BioGRID) [PMID 27248496]; H4C9 (BioGRID) [PMID 27248496]; HRAS (BioGRID) [PMID 30639242]; KRAS (BioGRID) [PMID 34079125]; LAMP1 (BioGRID) [PMID 34079125]; LAMP3 (BioGRID) [PMID 34079125]; LAMTOR1 (BioGRID) [PMID 34079125]; LMBR1L (BioGRID) [PMID 31073040]; LYN (BioGRID) [PMID 34079125]; MAP1LC3A (BioGRID) [PMID 22354992]; MAPT (IntAct) [PMID 35063084]; MARCKS (BioGRID) [PMID 34079125]; MYC (BioGRID) [PMID 35013218]; MYCN (BioGRID) [PMID 35013218]; NTRK1 (IntAct/BioGRID) [PMID 25921289, 35384245].
TBC1D10B interacts with NTRK3 (IntAct/BioGRID) [PMID 35384245]; OCLN (BioGRID) [PMID 34079125]; PLEKHA4 (BioGRID) [PMID 31091453]; PMAIP1 (BioGRID) [PMID 32913203]; PRKN (BioGRID) [PMID 35256949]; RAB2A (BioGRID) [PMID 34079125]; RAB35 (BioGRID) [PMID 34079125]; RAC1 (BioGRID) [PMID 31871319]; RAC3 (BioGRID) [PMID 31871319]; RAF1 (BioGRID) [PMID 36244648]; RHOB (BioGRID) [PMID 34079125]; RHOF (BioGRID) [PMID 31871319]; RHOJ (BioGRID) [PMID 31871319]; RHOQ (BioGRID) [PMID 31871319]; RIGI (BioGRID) [PMID 32513696]; RIOK1 (BioGRID) [PMID 35271311]; RNF4 (BioGRID) [PMID 29180619]; ROR2 (IntAct/BioGRID) [PMID 35384245]; RYBP (IntAct) [PMID 34316702]; SETD1A (BioGRID) [PMID 31076518]; STX6 (BioGRID) [PMID 34079125]; STX7 (BioGRID) [PMID 34079125]; SYNCRIP (IntAct/BioGRID) [PMID 26496610]; TBK1 (BioGRID) [PMID 37506885]; TIPARP (BioGRID) [PMID 35439318].
TBC1D10B interacts with TP53BP1 (BioGRID) [PMID 35831314]; TRIM67 (BioGRID) [PMID 36215168]; TRIP6 (BioGRID) [PMID 26186194]; UBE2A (BioGRID) [PMID 28031328]; VASP (BioGRID) [PMID 34079125]; VCP (BioGRID) [PMID 23383273]; YWHAB (IntAct/BioGRID) [PMID 36931259]; YWHAG (IntAct/BioGRID) [PMID 36931259]; YWHAH (IntAct/BioGRID) [PMID 36931259]; ZFPL1 (BioGRID) [PMID 34079125]; ZRANB1 (BioGRID) [PMID 35944360]; ZYX (IntAct/BioGRID) [PMID 28514442, 33961781, 34079125].